Organism: Homo sapiens
Source: Harmonizome dataset GO Biological Process Annotations
Set type: biological process
Association: gene-biological process associations from curated gene annotations
Measurement: association by literature curation

Genes (18):
ADA, DERA, NT5C, NUDT16, NTHL1, OGG1, SMUG1, MBD4, TDG, UNG, NT5M, NUDT15, NUDT18, MUTYH, DUT, MPG, SAMHD1, NUDT1

Gene list: deoxyribonucleotide catabolic process
The chemical reactions and pathways resulting in the breakdown of a deoxyribonucleotide, a compound consisting of deoxyribonucleoside (a base linked to a deoxyribose sugar) esterified with a phosphate group at either the 3' or 5'-hydroxyl group of the sugar. (Gene Ontology, GO_0009264)
Link: http://amigo.geneontology.org/amigo/term/GO:0009264
